Organism: Homo sapiens
Source: ChEA3, ENCODE ChIP-seq library
Content: genes bound by the factor in one ENCODE ChIP-seq experiment

Putative targets (819):
AAGAB AARS2 AASDHPPT AASS ABCA5 ABCD4 ABHD12 ABHD4 ABT1 ABTB2 ACOT7 ACP3 ACTB ACTL6A ADAR AFMID AGR2 AKAP10 AKIRIN1 AKIRIN2 ALDH18A1 ALDH1B1 AMOTL2 ANKRD37 ANKRD40
ANKRD49 ANP32E ANXA7 APBB3 API5 APPL2 ARF6 ARHGAP1 ARIH1 ARNT ARPC4-TTLL3 ARRDC2 ASB3 ASPSCR1 ATF2 ATF6 ATG13 ATG2B ATOSA ATP6V0E1 ATP6V1D ATP6V1H ATXN3 BACH2 BBS4
BBS9 BBX BCAR3 BCAR4 BCAS1 BCAS2 BCL10 BEND3 BLNK BLTP3B BLZF1 BMAL1 BNIP1 BNIP2 BOD1L1 BOLA1 BPIFB2 BPNT1 BSDC1 BTBD1 BTBD8 BTC BTD BTF3 BZW2
C2CD5 CABLES1 CAMLG CAPN13 CAPN8 CAPNS1 CAPSL CASTOR3P CCDC159 CCDC40 CCDC43 CCDC50 CCDC66 CCDC7 CCDC86 CCNI CCNO CD47 CDC123 CDC25C CDC5L CDC73 CDK2AP2 CDKAL1 CDKL3
CDYL2 CENPC CEP57 CEP72 CETN2 CFAP43 CHCHD2 CHCHD4 CHD6 CHMP2A CHMP4C CHTOP CHURC1 CHURC1-FNTB CILK1 CISD1 CITED2 CLDN3 CLDN8 CLNS1A CLTB CLTC CNBP CNIH1 CNP
CNST COA3 COA4 COMMD2 COPE COPS2 COQ5 COQ8A COX11 COX4I1 COX5A CRADD CRBN CREB3L4 CREBL2 CRISP3 CRISPLD2 CRTC2 CSDE1 CSNK1G1 CSNK1G3 CSRNP2 CSRNP3 CTNND1 CTSD
CTSF CUTC CWF19L2 CYLD DAAM1 DAGLB DBI DCAF6 DCP1A DCTN2 DCUN1D1 DDX23 DDX27 DDX52 DEF8 DERL1 DHPS DHRS13 DHRS7B DHX38 DHX40 DISP1 DLST DNAAF1 DNAI7
DNAJC12 DNAJC19 DNAJC30 DNALI1 DOCK11 DOP1B DSTN DTNA DUSP10 DUSP11 DYNLRB2 ECE2 EDIL3 EFL1 EFNA1 EI24 EIF2AK1 EIF2B1 EIF2D EIF3D EIF3E EIF4B EIF4EBP2 EIF4G1 ELF5
ELK3 EP400 EPHB1 EPN3 EPRS1 ERBB2 ERBB3 ERCC6 ERGIC2 ERI2 ERICH6 ERLEC1 ERLIN1 ERP29 ESF1 ETFRF1 ETNK1 ETV1 EVPL EXOSC1 EXOSC5 EXOSC6 EZH1 F7 FAM114A2
FAM162A FAM32A FAM43A FAM47E-STBD1 FAM8A1 FANCD2 FANCM FBXL19-AS1 FBXO16 FBXO28 FBXO31 FBXO32 FDX2 FIS1 FLYWCH2 FMO5 FOXJ1 FOXP1 FRA10AC1 FRS2 FXR1 FYRD1 G3BP2 GABPB1-IT1 GALK2
GARRE1 GART GATA6 GATAD1 GCNT2 GFM1 GGCX GLO1 GMFB GNAL GOLGA4 GPAM GPATCH8 GPR160 GRHL2 GRN GSC GTF2H3 GTF3C2 GUK1 GXYLT1 GYS1 H1-10 H1-10-AS1 H2AC15
H2AC6 H2AX H2AZ2 H2BC5 H2BC8 H3C10 H4C2 H4C3 HARBI1 HBS1L HDHD2 HEBP2 HELZ HES6 HGD HIBADH HIGD2B HINT3 HIRIP3 HM13 HMBOX1 HMOX2 HNMT HNRNPH1 HOXC9
HPD HRCT1 HSF1 HSP90AA1 HSPA2 HSPB1 HYAL3 IBA57 IDH3B IDI1 IER2 IER3 IFI35 IFT46 IGHMBP2 IKBKE IL6ST INTS6 INTU IPO8 IQCH ITPR1 JMJD4 JMY KATNIP
KCNJ13 KDM2B KDM3A KHNYN KIAA0040 KIAA0408 KIAA0586 KIAA1143 KIF15 KIF25 KIFBP KIZ KLF10 KLHDC2 KLHDC3 KLHL11 KLHL12 KLHL24 KLHL28 KPNA6 KRI1 KRT18 KRT19 KRT80 L2HGDH
LAMTOR1 LARP4 LARP7 LARS1 LDB1 LINC00921 LOX LPXN LRATD2 LRCH4 LRRC15 LSM3 LTN1 MACROD1 MAF1 MAFB MAGEF1 MAGI1 MAGOH MAML3 MAP1LC3B MAP3K5 MAP4K5 MARCHF6 MARCHF8
MARK2 MARVELD3 MB MBNL1-AS1 MBP MBTPS1 MCCC1 MCM4 MCM6 MDH1 MED17 MED22 MED23 MEPCE METTL9 MFAP3 MIR2117 MIR30A MIR30B MIR3124 MIR4515 MIR4522 MIR663A MIS18BP1 MKKS
MLLT10 MMP10 MMUT MOB3C MOK MORC3 MPDU1 MPZL3 MRPL1 MRPL17 MRPL2 MRPL21 MRPL34 MRPL36 MRPL42 MRPL55 MRPS14 MRPS16 MRPS18C MRPS24 MRPS35 MTF2 MTMR10 MTREX MXD3
MYB MYL6B MYOF MZF1 NAA80 NAP1L4 NAPG NBAS NBR1 NCOA2 NCOA5 NDRG1 NDUFA6 NDUFA8 NDUFAF1 NDUFB1 NDUFS6 NDUFS8 NDUFV2 NEAT1 NEK7 NEK9 NET1 NFATC4 NFE2L1
NFX1 NHSL1 NKAP NKAPP1 NME7 NOC3L NOP16 NOP56 NPAT NPLOC4 NPM1 NR1H2 NR4A2 NRAD1 NRBF2 NSFL1C NUB1 NUBPL NUP107 OGDH OMA1 OPA1 OPA3 ORMDL3 OS9
OSR2 OTUD6B OVOL2 OXR1 PAIP2 PALMD PARL PCDHB7 PCMTD1 PCMTD2 PCNT PDCD4 PDE1B PDE4A PDSS2 PEBP1 PERP PEX12 PGR PGS1 PHAX PHF19 PHF21A PHLDB2 PIGG
PIGK PIGP PIH1D1 PIK3IP1 PIP4K2A PLA2G2A PLA2G6 PLCXD3 PLEKHF2 PLEKHG7 PLK2 PLPPR1 PMVK PNRC1 POC5 POGZ POLQ POLR1C POLR1F POLR3A PPDPF PPFIA1 PPIG PPM1K PPP1CC
PPP2R5E PPP4R3B PPP6C PRDX2 PRKAB2 PRKDC PRORP PRPF18 PRRG4 PSAP PSEN2 PSMA3-AS1 PTGER3 PTGR2 PTP4A1 PTPN1 PUF60 PXK PYCR3 QRSL1 RAB2A RAB3A RAD21 RALGAPA1 RASEF
RASSF6 RBL1 RBM12B RBM18 RBM19 RBM28 RBM41 RBSN RDH11 RDH16 REEP5 REPS1 RERG REXO2 RFX1 RFX5 RFXAP RGL2 RGS5 RHOV RIBC2 RICTOR RIF1 RILP RND3
RNF122 RNF144B RNF34 RNF39 RNF41 RNF7 RPGR RPH3AL RPL13 RPL26 RPL31 RPL38 RPL7A RPN1 RPP30 RPP38 RPS29 RPUSD4 RRM1 RSBN1L RSF1 RSL24D1 RSRC2 RTN4IP1 RUBCN
S100A16 S100P SACK1A SAMM50 SBDS SBDSP1 SCD SCGB1D2 SCO1 SDCCAG8 SDHAF2 SDHD SDR39U1 SEC16A SEC62 SELENBP1 SEMA3E SEMA4F SEPSECS SERP1 SERPINA6 SF1 SF3A3 SGO1 SH3GL1
SH3RF2 SINHCAF SIRAL1 SLC11A2 SLC19A2 SLC25A16 SLC25A19 SLC25A30 SLC25A40 SLC25A51 SLC26A2 SLC30A4 SLC35A5 SLC38A10 SLC38A2 SLC43A1 SLC45A4 SLFN12 SLFN5 SLITRK6 SMAD4 SMC1B SMG8 SNCG SNHG5
SNHG6 SNRPE SNTB2 SNX13 SNX4 SPAG8 SPDEF SPIRE2 SPRY1 SPSB3 SPTLC1 SRSF2 SSBP2 SSRP1 STAU2 STX19 STX3 STX5 STXBP4 TADA1 TAF4B TAFA2 TAL2 TANGO6 TBC1D13
TBC1D15 TBC1D23 TBC1D31 TBCCD1 TBL1XR1 TBL2 TBP TCEA1 TCF7L2 TCHP TCP1 TCTA TDP1 TEKT1 TERC TFAP4 TFB2M TFDP2 THAP2 THAP9 THOC7 THSD1P1 TK1 TKFC TM2D3
TM9SF3 TMC4 TMED7 TMED7-TICAM2 TMEM135 TMEM140 TMEM179B TMEM184A TMEM40 TMEM43 TMEM79 TMEM87A TMPRSS13 TMSB4X TNFRSF21 TNPO1 TNRC6B TOGARAM2 TOM1L1 TOMM20 TOR1A TOR2A TP53I3 TPTE2P1 TPX2
TRAPPC8 TRIM37 TRMT10C TRMT1L TRPC6 TRPV6 TSFM TSLIG3B TSN TTC33 TTLL6 TUBA1B TUFM TYW1B UAP1 UBALD1 UBAP1 UBB UBE2A UBE2B UBE2K UBE3D UBFD1 UBL5 UBL7
UBXN10 UBXN7 UFD1 UHRF2 ULBP1 UNC93B1 USP2 UTP25 VAPB VASN VIPR1 VPS37C VPS72 VWA2 VWA5A WARS2 WDR20 WDR25 WDR70 WIPI2 WRAP53 WRNIP1 WSB1 XBP1 XPC
XRN1 YAE1 YEATS4 YIPF3 YIPF5 YPEL3 YTHDC1 YWHAEP7 ZBTB1 ZBTB25 ZBTB40 ZC3H6 ZCCHC4 ZCCHC8 ZCCHC9 ZDHHC17 ZDHHC4 ZER1 ZFAND6 ZFP36L2 ZFYVE1 ZFYVE26 ZMYND8 ZNF140 ZNF148
ZNF17 ZNF233 ZNF24 ZNF3 ZNF37BP ZNF517 ZNF542P ZNF555 ZNF585A ZNF622 ZNF627 ZNF674 ZNF687 ZNF763 ZNF770 ZNF799 ZNHIT2 ZSCAN32 ZW10

Experiment (factor, cell type, genome): FOXA1 T47D HG19
